# ZNF792 (zinc finger protein 792)

Organism: Homo sapiens
Source: ChEA3 tissue library, fibroblast
Content: genes co-expressed with the factor in samples of this tissue

Co-expressed genes (300):
TMF1P1, LARP7P3, RP4-775D17.1, AC096921.2, CLEC18C, H3P38, RP11-380I10.2, RP11-383F6.1, RP4-581F12.1, RPL35AP, RP11-554D15.2, RP11-347H15.3, AC016727.3, RP11-308D16.1, MTND6P7, C1GALT1C1L, SPRED1, ANXA2R, RP11-27I1.6, DCBLD2, NMNAT3, ELOBP4, RP11-403I13.4, PRKDC, ZP4,
HEATR1, PRSS3P1, B4GALT6, RP11-566K19.11, XPO4, DDX53, UBASH3A, RAD23BP3, DNER, TUBB8P1, NUP205, AHCTF1, ATP13A3, API5P1, FGF2, ATP6V1G1P3, IGHV1OR15-6, ANKFY1, G3BP1, SLCO1B3, FOXD4L1, RP11-622A1.1, HSPA8, IPO7, SLC45A3,
ANKRD33, CYP2A13, RP11-431K24.2, KRTAP15-1, ETF1P3, IPO5, EI24P1, PXT1, PIK3C2A, NUP153, NUFIP2, SERPINB4, PRB1, IL6STP1, SACS, RTL1, HOXC13, ANAPC1, NUP155, AC073135.3, HCLS1, SELENOI, CTD-2342I9.1, SPRY4, ARB2BP,
CYP2D6, KRTAP2-1, NEURL2, GNG8, GEMIN5, LRPPRC, HOMER1, DDX18, H2BP1, XPO1, MYO1H, RP3-419C19.2, MRPL49P2, HASPIN, MTND2P33, FMNL2, IL1B, RP11-265B8.5, SMCHD1, ZNF750, PPIF, XRCC5, ALMS1, DHX9, VDAC1P11,
RP11-401G5.1, WAPL, CAPRIN1, CLTC, ZBTB45P1, AC007041.2, RP11-700P18.1, GNAT1, GCNT2P1, CAB39, NAB1, CNOT1, NET1, EPB41L4B, TASOR2, RBM12, NSD1, AURKAP1, RP1-253B10.1, EIF1P7, G0S2, ANKS6, EIF4A1, UTP20, DDX6,
DDX21, HSPD1, RP11-220H4.6, USP9X, NDC1, UBA2, CSE1L, PANK3, HSPA9, POLQ, TAF4B, FRMD3, DHX15, AC021106.1, ATP5PBP4, ENDOU, KARS1P1, RFWD3, HNRNPU, PDS5A, NETO1, ICE1, KIF2A, MASTL, DOCK4,
GLYATL1P1, POLR1A, SMG8, RBM12B, ZNF12, RBM27, TFRC, OPA1, RP11-1217F2.9, MRPL35P3, SPANXN4, CEP192, OR10AA1P, CCNE1, ETF1, PARD3, USP24, KLHL15, ADO, URB2, IPO11, ZNF582, CDC25A, XPO5, ZSCAN23,
BRIP1, RNF182, RLIM, KRAS, TNPO1, NLRP3, BNIP3P24, CHD8, GABRA6, MTND2P19, LRBA, KRT86, CCNT1, AGPAT5, RBKS, TTC4, PPP1CC, MARS2, FAM169A, NRIP1, TAOK1, CELF1, ZNF510, DTL, RTTN,
CRISP3, NUP98, FXR1, OGFRL1, RABGGTB, POLR1B, VCPIP1, RNF169, AGFG1, MDN1, SF3B3, SRPK1, ACACA, SP3, H2AC21, RIF1, PDZK1P1, HAUS6, CCT2, TRIP12, RP11-62C3.8, NLK, BNIP3P22, CDK12, WDR36,
TCF20, PREX1, TICRR, PLA2G4A, YES1, ZBED4, RMI2, SLC20A1, USP7, RANBP2, AFG2A, HSP90AB1, C1QTNF9B, API5, H1-6, KDM1A, PDCD11, CRKL, MCMBP, FBXW11, FUBP1, BRD7, TFAM, TOMM70, CKAP5,
URB1, DNMBP, H1-3, MED13, NEU3, B3GALNT2, RP11-445J14.1, RBM15, PDC, FRG2FP, PTPRJ, BCR, STARD7, RESF1, EIF4B, ZNF887P, UHMK1, PCDHB3, ERCC6L, RP11-506H20.2, HNRNPL, TOP2A, PURB, SRSF1, TAS2R3,
ECPAS, RELCH, H2BC14, TTI1, AFDN, SERPIND1, ZNF678, UBE3C, NPM1, KLHL11, GINS1, ITGA6, LIG3, JMJD1C, RP11-717K11.2, LRRC8C, RP5-916O11.3, OXGR1, H3C11, H2BC1, ZNF202, WDHD1, PRIM2, CELSR1, SLC23A1
